Subwakefullness Syndrome
Homo sapiens, DisGeNET, all sources

UMLS: C0751511
Class: Disease or Syndrome

Score 0.3 or more (7):
CHRNA4, CHRNB2, HTR7, IL1B, POMC, SLC6A3, BHLHE41
